Defective CHST6 causes MCDC1
Homo sapiens, Harmonizome dataset Reactome Pathways 2014

Link: http://www.reactome.org/PathwayBrowser/#/R-HSA-3656225
Set type: pathway

Genes (121):
- ABCC5 (ATP binding cassette subfamily C member 5)
- ACAN (aggrecan)
- AGRN (agrin)
- ARSB (arylsulfatase B)
- B3GALT6 (beta-1,3-galactosyltransferase 6)
- B3GAT1 (beta-1,3-glucuronyltransferase 1)
- B3GAT2 (beta-1,3-glucuronyltransferase 2)
- B3GAT3 (beta-1,3-glucuronyltransferase 3)
- B3GNT1
- B3GNT2 (UDP-GlcNAc:betaGal beta-1,3-N-acetylglucosaminyltransferase 2)
- B3GNT3 (UDP-GlcNAc:betaGal beta-1,3-N-acetylglucosaminyltransferase 3)
- B3GNT4 (UDP-GlcNAc:betaGal beta-1,3-N-acetylglucosaminyltransferase 4)
- B3GNT7 (UDP-GlcNAc:betaGal beta-1,3-N-acetylglucosaminyltransferase 7)
- B4GALT1 (beta-1,4-galactosyltransferase 1)
- B4GALT2 (beta-1,4-galactosyltransferase 2)
- B4GALT3 (beta-1,4-galactosyltransferase 3)
- B4GALT4 (beta-1,4-galactosyltransferase 4)
- B4GALT5 (beta-1,4-galactosyltransferase 5)
- B4GALT6 (beta-1,4-galactosyltransferase 6)
- B4GALT7 (beta-1,4-galactosyltransferase 7)
- BCAN (brevican)
- BGN (biglycan)
- CD44 (CD44 molecule (IN blood group))
- CHP1 (calcineurin like EF-hand protein 1)
- CHPF (chondroitin polymerizing factor)
- CHPF2 (chondroitin polymerizing factor 2)
- CHST1 (carbohydrate sulfotransferase 1)
- CHST11 (carbohydrate sulfotransferase 11)
- CHST12 (carbohydrate sulfotransferase 12)
- CHST13 (carbohydrate sulfotransferase 13)
- CHST14 (carbohydrate sulfotransferase 14)
- CHST15 (carbohydrate sulfotransferase 15)
- CHST2 (carbohydrate sulfotransferase 2)
- CHST3 (carbohydrate sulfotransferase 3)
- CHST5 (carbohydrate sulfotransferase 5)
- CHST6 (carbohydrate sulfotransferase 6)
- CHST7 (carbohydrate sulfotransferase 7)
- CHST9 (carbohydrate sulfotransferase 9)
- CHSY1 (chondroitin sulfate synthase 1)
- CHSY3 (chondroitin sulfate synthase 3)
- CSGALNACT1 (chondroitin sulfate N-acetylgalactosaminyltransferase 1)
- CSGALNACT2 (chondroitin sulfate N-acetylgalactosaminyltransferase 2)
- CSPG4 (chondroitin sulfate proteoglycan 4)
- CSPG5 (chondroitin sulfate proteoglycan 5)
- DCN (decorin)
- DSE (dermatan sulfate epimerase)
- DSEL (dermatan sulfate epimerase like)
- EXT1 (exostosin glycosyltransferase 1)
- EXT2 (exostosin glycosyltransferase 2)
- FMOD (fibromodulin)
- GLB1 (galactosidase beta 1)
- GLB1L (galactosidase beta 1 like)
- GLCE (glucuronic acid epimerase)
- GNS (glucosamine (N-acetyl)-6-sulfatase)
- GPC1 (glypican 1)
- GPC2 (glypican 2)
- GPC3 (glypican 3)
- GPC4 (glypican 4)
- GPC5 (glypican 5)
- GPC6 (glypican 6)
- GUSB (glucuronidase beta)
- GXYLT1 (glucoside xylosyltransferase 1)
- GXYLT2 (glucoside xylosyltransferase 2)
- HAS1 (hyaluronan synthase 1)
- HAS2 (hyaluronan synthase 2)
- HAS3 (hyaluronan synthase 3)
- HEXA (hexosaminidase subunit alpha)
- HEXB (hexosaminidase subunit beta)
- HMMR (hyaluronan mediated motility receptor)
- HPSE (heparanase)
- HPSE2 (heparanase 2 (inactive))
- HS2ST1 (heparan sulfate 2-O-sulfotransferase 1)
- HS3ST1 (heparan sulfate-glucosamine 3-sulfotransferase 1)
- HS3ST2 (heparan sulfate-glucosamine 3-sulfotransferase 2)
- HS3ST3A1 (heparan sulfate-glucosamine 3-sulfotransferase 3A1)
- HS3ST3B1 (heparan sulfate-glucosamine 3-sulfotransferase 3B1)
- HS3ST4 (heparan sulfate-glucosamine 3-sulfotransferase 4)
- HS3ST5 (heparan sulfate-glucosamine 3-sulfotransferase 5)
- HS3ST6 (heparan sulfate-glucosamine 3-sulfotransferase 6)
- HS6ST1 (heparan sulfate 6-O-sulfotransferase 1)
- HS6ST2 (heparan sulfate 6-O-sulfotransferase 2)
- HS6ST3 (heparan sulfate 6-O-sulfotransferase 3)
- HSPG2 (heparan sulfate proteoglycan 2)
- HYAL1 (hyaluronidase 1)
- HYAL2 (hyaluronidase 2)
- HYAL3 (hyaluronidase 3)
- IDS (iduronate 2-sulfatase)
- IDUA (alpha-L-iduronidase)
- KERA (keratocan)
- LUM (lumican)
- LYVE1 (lymphatic vessel endothelial hyaluronan receptor 1)
- NAGLU (N-acetyl-alpha-glucosaminidase)
- NCAN (neurocan)
- NDST1 (N-deacetylase and N-sulfotransferase 1)
- NDST2 (N-deacetylase and N-sulfotransferase 2)
- NDST3 (N-deacetylase and N-sulfotransferase 3)
- NDST4 (N-deacetylase and N-sulfotransferase 4)
- OGN (osteoglycin)
- OMD (osteomodulin)
- PAPSS1 (3'-phosphoadenosine 5'-phosphosulfate synthase 1)
- PAPSS2 (3'-phosphoadenosine 5'-phosphosulfate synthase 2)
- PRELP (proline and arginine rich end leucine rich repeat protein)
- SDC1 (syndecan 1)
- SDC2 (syndecan 2)
- SDC3 (syndecan 3)
- SDC4 (syndecan 4)
- SGSH (N-sulfoglucosamine sulfohydrolase)
- SLC26A1 (solute carrier family 26 member 1)
- SLC26A2 (solute carrier family 26 member 2)
- SLC35B2 (solute carrier family 35 member B2)
- SLC35B3 (solute carrier family 35 member B3)
- SLC35D2 (solute carrier family 35 member D2)
- SLC9A1 (solute carrier family 9 member A1)
- ST3GAL1 (ST3 beta-galactoside alpha-2,3-sialyltransferase 1)
- ST3GAL2 (ST3 beta-galactoside alpha-2,3-sialyltransferase 2)
- ST3GAL3 (ST3 beta-galactoside alpha-2,3-sialyltransferase 3)
- ST3GAL4 (ST3 beta-galactoside alpha-2,3-sialyltransferase 4)
- ST3GAL6 (ST3 beta-galactoside alpha-2,3-sialyltransferase 6)
- STAB2 (stabilin 2)
- UST (uronyl 2-sulfotransferase)
- VCAN (versican)
